Organism: Danio rerio
Source: Gene Ontology annotations
Aspect: molecular function
Evidence codes: ISS sequence or structural similarity

Genes annotated directly (1):
- uhrf1 (ubiquitin-like with PHD and ring finger domains 1): enables, ISS

GO term: histone H3K23 ubiquitin ligase activity
Catalysis of the transfer of a ubiquitin molecule to histone 3 at the lysine-23 residue.
Identifier: GO:0140234
Parent terms: is a histone H3 ubiquitin ligase activity
